Organism: Arabidopsis thaliana
Source: Plant Cistrome DAP-seq (O'Malley et al. 2016) (part 2 of 2)
Assay: DAP-seq on PCR-amplified, unmethylated leaf genomic DNA
Peaks: 14543
Target rule: peak summit from 1,000 bp upstream to 200 bp downstream of the gene start

Genes with a peak near their start, continued:
AT5G18748, GH9A1, AT5G24570, AT1G14590, WRKY47, RABG3c, AT5G15260, AT5G42070, AT5G67411, GATA7, MES10, SAE1A, AT1G33010, EC1.4, AT3G12880, AT5G39390, CER1, FER2, AT4G14530, RTFL20, AT4G14695, AT4G11230, AT3G05640, GH9B8, AT3G62000,
AT1G04390, NUDT5, AT1G75710, AT1G24330, AT5G19960, RLP45, ERF110, AT5G06810, AT3G58630, BSH, AT2G05260, AT4G39345, AT5G63000, WOX13, AT1G18460, FC2, 5PTASE11, RIC3, GSTU6, TIC40, AT1G63280, AT2G05590, BEH3, AT3G23090, AT4G19720,
GSTU21, NAC015, AT3G11120, AT1G56700, EX1, SMAP2, AT4G09920, AT4G23520, AT1G56080, AT1G53780, NS1, AT3G14060, AT3G03610, AT3G18150, AT5G66860, AT1G04945, CPK20, AT4G25290, ELF6, SKOR, sks15, PMP22, CYP81D4, AT4G10950, AT1G77660,
AT5G47480, CPB, AT1G45110, MYB36, UVI4, AT5G65615, AT1G24050, BGLU19, AT3G50895, AT4G15053, TIM13, NAC105, AT5G22490, PRPL35, TCP9, MOS2, AT5G54860, AT5G60990, bHLH38, SULTR1;2, RMA3, AT1G19490, AT2G05500, DI21, AT4G00651,
AT4G15240, AT2G04090, GSA1, AT1G19690, AT2G37320, AT2G40780, AT1G62181, NF-YB2, CSY3, AT3G13594, AT3G02910, MAF5, APX2, CK1, AT3G11450, AT2G34290, AT1G34418, AT5G20225, AT1G78070, AT1G07840, UGT85A4, NAC048, AT5G57760, AT3G17130, AT3G27680,
DHS2, ISU1, AT1G60525, AT5G51300, RECQ4A, AMT2, GAUT3, AT2G15318, LCR1, AT1G47497, MTHFR2, AT4G36580, AT2G05812, AT1G27570, ABCB18, AT1G76020, CMT2, PGIP2, PTP1, EIF3C, APG10, AT2G28050, AT5G58100, CID13, AT2G35250,
AT2G29430, RABA4B, IMPA-1, ATECP31, AT1G73940, AT3G14750, AT4G12290, MEE50, PRA1.B4, AT1G68710, SELT, AT3G02650, AT3G63480, CRF8, AT1G53542, AT3G61389, AT2G47550, AT4G11340, AT5G46630, AT2G22200, AT5G05550, AT1G55000, CYP86B1, NAC023, AT4G24310,
ROF1, AT4G28930, AT3G14870, AT3G07090, AAC1, PIA1, AT3G15290, PABN1, PAP85, MTO3, AT4G25550, TIM44-1, AT3G24780, AT2G23840, AT2G37680, ARF2, SD1-29, PPAN, AT1G01310, AT5G14160, BIL4, AT4G26480, AT2G32170, AT3G25580, AT4G17930,
AT1G03020, AT5G14590, AT5G11810, FTM1, AT2G14070, ISU3, AT5G57300, ZFP5, EMB2788, AT2G26511, AT1G21680, AT3G15710, UGE2, AT3G57700, AT4G36648, AT3G45420, AT2G45940, AT5G19740, AT1G70650, ROPGEF4, AT3G54130, AT1G12030, AT3G51130, AT5G58530, AT5G34829,
AT3G02790, AT3G01930, AT1G50290, AT1G02380, AT1G75870, TMKL1, SYN1, LAZ1, AT5G54370, EXPA13, AT1G45248, NAKR1, AT1G10090, AT5G67090, HBT, AT1G32410, AT1G32290, GGR, AT2G07687, ProT3, AT2G38600, LGT9, AT3G11591, AT2G46535, CLC-D,
AT5G41950, GPP1, AT2G15029, AT1G13350, AT1G49170, 2-Cys Prx B, AT5G08770, AT4G01700, NIT3, NF-YC1, AT4G38640, AT3G03852, AT3G51180, SDT, AT5G23850, AT4G16970, SDHAF2, CYP96A11, AT4G39470, emb2458, HDT4, AT2G21780, AT2G41590, AT5G24760, AT1G23660,
AT3G59630, AT2G32220, AT2G16660, ATR, EIF4A-III, STL2P, OGG1, AT3G54360, OPR3, AT3G03990, CHR8, GAPB, AT4G39952, HVA22H, AT5G24640, AT5G13100, AT1G11930, AT4G32030, ENODL8, XK-2, MAPKKK18, AT2G05755, UBP25, AT5G08075, CSLD3,
AT1G80060, AT1G62050, NAKR3, AT2G16020, AT4G21580, AT5G14230, AT1G11640, UCH1, AT3G55420, AIG2L, AT3G44840, AT1G59910, EMB3135, AT4G31470, AT5G64572, AT4G38310, AT5G06360, PEX13, AT2G16955, AT5G09760, AT4G20080, AT2G32550, TBP2, AT5G39535, AT3G28980,
AT5G05280, AT5G28720, AT1G52630, PRA1.G1, AT1G78910, ARCK1, AT5G01210, RBP45B, AT4G33960, AT1G02190, ArRABA1h, AT5G16010, LTP4, AT4G05460, SCAMP2, MAPKKK16, RR10, AT3G57570, AT1G77670, ATRBP45C, AT1G02550, QS, AT1G71410, CUC1, AT5G65850,
AT5G05190, CKS, AT1G78040, AT1G49150, AT5G65100, AT4G38840, AT3G13140, AT5G03030, AT4G09647, HSFA1E, LBD9, HAP6, XXT3, GRF8, BUBR1, NUFIP, HLL, AT4G03566, AT1G21560, RAD23B, RIE1, AT3G18215, NAC045, RABA1f, AT4G17440,
AT2G45710, SIR, GALS1, CYP76G1, RIN3, AGL56, SRF8, AT4G36808, AT2G27830, AT1G25472, AT5G56140, AGL26, AT3G18880, AT1G34040, scpl39, AT5G59020, AIRP1, AT3G52670, AT5G59330, ERD1, RFNR2, NFD3, AT3G04890, COL4, AT2G42150,
ADS2, LD, SERPIN1, AT1G12440, AT5G26890, AT4G39360, AT1G13530, AT1G02160, DRT102, AT3G62940, CLC-B, AT4G18530, AT5G11980, PTR1, B73, AT4G16190, AT2G22960, CYP93D1, AT5G42120, PHT4;3, OZF2, AT3G15440, AT3G19895, AT5G05790, AT3G14480,
AT2G36815, AT5G09290, AT5G12190, AT4G36960, AT2G20450, AT2G44060, AT2G35945, AT4G28140, AT1G72810, AT2G02960, AT2G36220, AT1G31990, AT2G41130, AT4G01270, AT2G39670, AT3G63052, AT2G36130, AT5G18220, AT4G31270, AT1G29290, ZIP10, AT2G43137, U2.2, AT1G09932, AT1G46696,
AT1G48870, AT1G18560, UFO, EIF4B2, AT4G29120, LTL1, WRKY25, GT2, AT3G52765, AT4G01400, AT1G11655, ChlAKR, SDH1-2, AT4G21740, AT2G31005, PRK1, AT4G01865, MST1, AT5G65380, AT2G42950, SQS1, TBL37, AT1G24577, AT5G24650, MPS1,
AT5G35960, AT5G49320, AT2G24545, AT1G55090, AT2G46915, RMF, CPK16, AT1G42190, CYSB, AT4G10680, HAL3A, CCMH, TT8, AT3G12502, AT1G01230, GlcNAc1pUT2, AT3G02740, AT5G14990, MED9, SYP21, AT2G33855, AT4G19830, RKF3, AT1G16489, AT1G02813,
CRK42, AT1G78895, ARF18, AT1G16000, AT4G37432, CKA3, AT3G48195, AT5G42440, AT1G36050, IAA6, AT5G48790, AT1G78010, PRS3, FBH2, AT5G08505, AGP6, AT1G78730, PKT4, AT3G08030, RALFL33, AT1G14680, AT4G28550, AT3G25490, EXPA14, MPL1,
AT5G61495, ARFA1B, CYP79C1, BSK9, AT2G36145, AT3G24230, GSTU1, RACK1C_AT, AT1G67400, AT4G38760, TRM21, PWP2, CAK1AT, AT3G23760, AT3G27220, PIP5K5, DSEL, DECOY, AT2G34970, AT5G64790, GC4, AT3G54925, AT1G13460, AT4G29110, AT1G02620,
AT4G23780, BBX13, AT5G44540, SLD1, F2KP, AT1G55625, AT4G24170, NPC1, AT1G56085, TMN7, AT1G23201, MCT2, AT5G62370, MFP2, AT5G16210, SYP123, AT5G01215, GER2, AT2G44220, AT2G45990, AT5G10340, AT1G01760, AT1G10770, AT3G04020, AT1G50920,
HKL3, AT2G40800, PRA1.E, AT3G06710, PTAC13, RABH1d, AT4G13360, THO5, AT5G20740, SCL28, AT1G14518, ABCA8, SHN2, AT4G29970, AT2G20835, AT4G23030, ICU2, AT2G05752, FLA17, TIR1, AT5G41590, AT4G08730, AT5G14970, AT1G19140, AT1G13780,
MPK10, AT4G15840, AT3G07115, AT3G27420, AT4G06534, SK13, RPL3B, PP2-B10, AT4G15990, AT1G72175, AT3G19610, AT1G17350, AT1G62330, AT2G19240, AT5G42060, YAO, FLA14, VPS46.2, CRK32, AT3G06150, AT4G28380, AT5G42895, AGD6, HSF3, AT3G12640,
GTE7, FEI1, SNRK2.1, NET3C, TIM23-2, CP29, AT1G16650, AT3G41979, AT4G39150, AT5G48020, VTE5, MTO1, AT5G09800, MTM1, AT5G40500, ATPXG2, AT5G67020, AT5G33406, AT4G34215, AT5G11580, VPS2.3, AT4G14270, MBD6, ERF7, AT1G16840,
FAF2, AT2G07360, AT2G22795, ARABIDILLO-2, MTM2, AT1G70630, HEC1, AT2G02720, LEA, ARAD2, AT5G54020, PIN4, AT1G12423, TRO, NAGS2, AT3G19680, AT4G35820, ABCI18, AT3G55870, CLPC1, IQD20, AT5G38550, MIR849, SUVR4, WRKY8,
AT1G07030, AT4G31441, AT5G42930, TLP2, 4CL8, AT4G29870, AT2G16980, AT5G41071, HGO, AT5G20670, AT4G18520, AT1G44010, SYP31, AT2G21440, AT5G05520, SIP1, AT3G18535, AT3G22560, AT2G14255, MEE20, CHR1, HEMC, SFC, AT5G60720, AT5G06865,
AT5G17460, AT1G51410, AT3G63003, AT5G56910, ATCTH, MUB4, AT3G03070, AT4G25300, AT5G21050, HAC5, AT1G51550, AT2G45320, AT3G10180, NUDX19, AT5G47290, WAVH2, AT5G19070, BPS2, AT3G08920, SYP111, LHCA4, RPN8A, AT1G30755, AT4G30040, AT2G35345,
NOXY2, AT2G43930, AT5G64430, AT5G01280, AT1G43245, EMB2279, AT5G24460, AT4G31130, AT2G47850, AT4G37895, AT1G76720, AT4G21890, AT1G54070, AT1G11785, AT1G07170, AT3G14595, TROL, POP1, EDA1, AT2G41550, YUC8, AT1G62301, AT5G07950, ATCHX7, LPA3,
AT3G57480, AT3G53970, ATCSA-1, AT3G62710, ATVPS33, AT5G64650, AT5G58790, AT1G07870, AT4G36945, AT5G64250, CAX9, FADA, AT2G05995, LOX5, TOC1, AT2G35760, AT2G22340, AT1G08165, TPI, AT5G16960, IAA32, AT5G65340, CAN, AT5G56365, AT3G62820,
AT1G08870, AT2G28790, AT2G44370, AT1G10530, LCR75, MIR156g, LPP2, APM1, AT2G20110, VFB1, CSLB01, EDA21, AT1G77840, AT5G08360, AT1G63540, AT5G24480, AT4G17590, AT4G39870, ELF9, ARI2, APL, AT1G02960, AT1G33265, MTPA2, HYH,
AT1G02610, AT5G06750, AT1G57540, AT2G26600, AT3G18870, NATA1, AT5G28040, AT4G09560, AT3G01210, AT3G27110, AT5G60610, AT5G40250, ARP5, AT1G56140, ATMRK1, AT2G37480, AT4G36520, AT3G12385, AT4G12600, AT4G31250, AT3G01323, GATA11, CLT3, VDAC1, AT5G55180,
AT4G23840, AT1G02350, AT2G34810, COG0212, AT3G43280, ABR1, HA7, AT4G26120, EXPA21, AT2G35880, SAUR28, AT5G21090, BTI3, AT3G05685, AT2G15730, AT1G22630, AT5G08535, AT3G21380, AT3G59300, AT5G17540, EGL3, AT5G47455, AT1G21770, AT5G11000, AT3G02370,
AT2G01554, AT1G73020, XLG2, PTAC4, AT4G13550, AT2G46520, AT3G57310, ILL5, LCBK2, DHNAT1, ABCI17, AT1G16445, AT5G22545, AT3G12345, AT3G21371, RGS1, ELF4-L4, AT4G02420, AT2G34357, PELPK2, AT1G04290, AT5G50740, AT4G11911, RAP2.6, TBL2,
ERMO2, CPSF30, GGP1, AT1G74240, RIBA3, AT5G59740, AT1G06630, AT1G19110, EDA14, AT4G21020, ATPC2, AT1G52660, CNGC16, AT1G16930, AT2G13640, CIB1, SD3, BAP2, AT2G31945, AT1G14950, AT5G43120, AT4G24300, AT1G15415, LSU3, AT1G48960,
AT3G60075, AT4G24025, BEH2, UMAMIT44, AT5G02021, AT3G53650, AT5G20290, AT1G59675, AT4G15010, AT2G18340, NAC097, AT5G02640, PHT1;7, AT3G47030, AT2G26720, PPR336, MEI1, AT1G44542, MAP2A, AT3G05545, AT4G36390, AT3G18310, SNZ, AT5G40855, AT3G17400,
A/N-InvF, AT5G19540, AT3G56730, AT1G36070, AT3G15780, NodGS, MBF1C, AT4G10550, AT1G31780, NAC070, AT3G52470, AT3G63380, AT3G57157, AT1G52550, LTI78, AT2G01720, AT4G22410, AT5G14030, AT1G29530, AT4G14096, AT4G32605, AT5G26960, FHY3, AT2G02700, AT5G65840,
AT3G09120, AT2G17340, LSH4, AT3G04010, AT1G29470, AT3G27640, LCR35, AT2G27290, AT5G24318, ACX4, RWA4, INO80, AT1G06020, AT3G53370, AT3G01311, SNL1, ATP-PRT2, AT1G11480, AT1G37113, PAD2, GAUT9, GATA20, PERK11, AT5G46600, AT1G44080,
AT3G55290, GDPD4, AT5G66500, AT3G61827, PPOX, DABB1, AT4G04221, FOP1, AT3G44170, AT2G20950, AT3G02860, RH1, AT1G14990, AT5G13760, AT1G50740, NF-YC7, HAI3, AT3G10190, AT1G80980, AT1G68350, AT3G52740, GDU6, PGL34, AT1G76728, UCP3,
AT1G74400, AT5G39365, cycp3;1, AT1G14670, CAF1a, AT3G59260, AT4G17350, AT1G29030, OVA9, AT4G33625, AT1G74929, CKX4, AT5G39410, PIP1A, AT1G06880, AT1G07795, PRPL11, RHA1, AT4G36010, AT4G30650, CLT1, TRN2, AT3G42725, LIL3:1, AT1G23700,
ROC3, SOL1, CRSH, AT4G16215, ACS10, AT3G21805, AT4G19890, AT4G38650, ERCC1, AT5G44940, MKK9, RPL18, LEA14, AT1G47271, AT5G42140, AT5G58450, AT1G17520, AT1G19160, AT2G03740, AT5G14150, NAC058, AT1G23410, NAC010, AT5G25450, IRX15-L,
DER1, AT1G08210, AT2G11462, NAC086, AT1G72620, AT5G59970, PPT1, AT2G43700, AT3G57060, AT1G50270, AT1G06590, AT3G58820, AT1G17620, ERF38, MC2, PK1, GAMMA-ADAPTIN 1, ZIP4, AT2G25260, AT4G13270, PIRL8, AT3G61560, AT3G13225, AT5G07760, CYP77B1,
AT1G50980, CYP89A3, AT3G53980, VPS35C, AT2G43110, RHD3, AT3G61680, AT5G26220, AT4G29310, AT4G19970, PCS1, AT5G67630, AT4G36420, TRFL9, AT4G09580, MAT3, AT1G22980, ASHR2, AT5G28642, AT2G01023, FZR3, RPB5E, AT1G60370, AT3G12340, AT5G13845,
AT3G50910, MYB64, AT1G02600, RPL27AB, Tic20-II, RPT3, LSU2, AT1G52750, FLA12, AT2G28085, AT1G63300, AT2G24205, AT3G36659, AT1G28900, AT5G40540, KT5, AT5G41850, CP12-1, ATGSTF13, AT1G61890, AT5G58210, AT5G16250, AT1G59850, AT4G32272, ERD2,
AT1G33600, AT1G77680, PHS1, SEN1, AT1G08340, AT1G02305, AT1G80940, AT1G66640, AT1G66250, AT4G03610, PIRL2, MYB5, EXLA1, BON2, AT1G61475, AT1G50120, AT4G39795, AT5G59650, AT1G54870, CRT1b, EDL1, AT2G37690, HS1, AT4G08780, AT3G41768,
AT5G42850, ATSBT5.2, AT1G44085, TPR7, AT5G01970, SARA1A, AT2G39530, AT1G47570, PYD1, NTRA, AT5G15870, GATL5, NAR1, AT5G14011, DEG11, AT4G27875, PAD1, AT5G03460, HSK, AT5G19151, APC1, RIN1, AT3G08810, AT1G48590, AT1G29670,
AT1G51370, AT4G13500, STP6, LBD40, ARIA, PYL13, HXK3, IDD11, RUS1, PMAT2, AT4G10270, AT4G11020, AT5G27990, AT2G20920, AT5G59770, AT2G11623, XTH6, AGL77, CCoAOMT1, PELPK1, WTF9, AT5G18540, AT3G55140, emb1129, LAP1,
BBM, PnsB4, AT1G27200, AT1G53560, AT2G45610, S1P, PDF1A, AT1G53350, AGP17, GLR2.1, AT5G22070, AT1G70640, AT5G50830, AT2G40600, AT1G56630, AT5G11720, AT3G44380, EXO84B, AT4G37483, NCLPP7, AT5G41280, MYB12, CHX17, AT3G12950, CCR1,
AT4G29440, CRR28, AT3G53600, AT4G36105, AT1G23750, AT2G47390, AT2G45161, NFU4, GLIP6, AT1G17340, GA3OX4, PrfB3, TUB8, AT1G08315, AT4G09850, LTP2, SKIP5, AT1G56270, AT2G44065, HHP3, TRZ1, EIF3E, AT3G49230, AT5G38750, AT1G20100,
AT3G19340, AT5G11840, BT5, PIRL7, AT5G16990, AT5G02910, AT2G34370, TOM3, AT5G61290, AT4G27880, AT5G01790, AT2G33175, AT4G18650, AT5G39470, AT4G26980, OFP8, AT4G31136, ACI1, AT5G35603, AT4G00160, MYB112, emb1796, TBP1, AGP14, AT1G16800,
AT3G17430, ABCI16, AT1G26090, AT2G37310, AT5G39020, AT1G12390, WRKY58, LOI1, REV3, AT3G43623, AT3G53640, ACHT4, AGP5, GLR2.3, AT1G68568, AT1G80380, MUR1, AT1G11125, AT2G40233, BZIP17, AT2G40450, AT2G01021, BSK3, MCM9, EMB1865,
NRPB3, GSK1, AT1G80780, AT2G04280, OXA1, FIO1, AT2G45930, AT4G00872, ATXR6, TSD2, AT4G39580, AT1G23220, AT4G29700, AT1G64430, AT3G15200, CPK15, AT5G62290, TAR1, LBD11, AT5G38180, MSD1, ELC, AT5G41420, AT3G44798, AT3G17712,
AT4G08310, AT1G32980, AT3G19990, GRF7, AT2G31940, SKS6, AT3G09590, EMB3131, AT3G19274, AT1G55880, AT1G75340, ZAT6, AT3G07110, AT4G03965, TT2, GTE2, ASE3, AT4G31310, AT5G40980, DEAR3, AT1G11550, AT5G05840, EMB1873, YLS2, PUB17,
TPR16, COR27, CHX25, PI4K GAMMA 1, CGR3, AT5G11240, RPL5B, AT1G62270, PERK4, AT2G31990, PFC1, AT3G56600, AT3G23940, SPHK2, AT1G73090, PTAC3, AT1G08410, AT3G05725, AT1G50440, AT3G29130, AT2G17350, AT5G10290, EYE, AT5G64460, AT1G43010,
AT4G29790, AT1G12870, AT1G14345, AT1G14205, AT3G13500, AT2G19940, MAPKKK17, AT1G05740, AT1G71180, AT5G43140, PSAG, AT3G15480, AT1G16635, cPT4, AT4G11655, PTR6, AT4G23760, AT1G03960, AT5G22080, MIRO2, CNX3, AT1G78940, PERK6, COR47, AT4G35655,
STR16, AT2G35450, AT1G24620, AT4G36510, AT3G50230, AT4G14730, GSTL2, AT1G66475, ARA12, AlaAT1, DCF, AT1G15140, RPM1, AT5G15340, AT2G16630, EXLA3, CAD5, AT2G12461, AT2G47830, AT2G41330, AT2G35765, AT1G23890, CNGC9, UNE10, AT2G21420,
AT4G36750, SPHK1, AT4G33865, AT2G21690, AT3G02250, AT1G50190, ZIP2, AT2G44700, STP1, MGT4, IMS1, AT5G14020, AT1G78560, AT1G64100, AT3G26080, ABCG31, AT2G23118, AT5G45630, AT2G42560, PA200, AT1G49790, AT1G50660, PUP15, MLO5, NTRB,
AT4G33060, ERS, KRP2, TRS120, AT4G01570, AT3G02560, AT5G42770, NAC3, RBL3, AT1G28890, ECH2, AT1G67328, AT3G30222, CLUB, AT5G66840, CAK4, PTL, AT3G45880, GOS12, AT1G71850, GAMMA CA2, AT3G01329, AT3G27900, COR314-TM2, AAE7,
AT2G14000, ROS3, AT4G01280, PRK5, AT5G35100, AT5G14680, TH1, XIC, AT1G68580, AT4G11440, SYP32, ALIS1, AT3G57220, AT3G12460, AT4G12540, ARI14, AT5G62060, AT3G21790, BGLU43, AT3G22510, CTF18, AARE, AT2G33847, VDAC4, AT4G07390,
AT4G06701, AT5G06755, AT4G08868, CPN20, NDF5, AT4G11040, HB-3, AT3G10986, AT1G02070, AT1G54310, AT3G25720, AT2G34250, TT5, AT1G04970, AT3G11930, AT3G49925, AT2G41178, RTFL9, AT3G25060, AT5G02990, AT5G55060, AT4G13720, AT3G11960, AT2G37478, AT2G24255,
AT4G31450, AT3G01325, AT5G12100, DGK7, AT4G08691, AT1G66245, FMO1, AT3G14880, AT1G35610, AT1G69470, AT3G27230, AT1G11390, AT1G11380, WIH1, ALF4, AT4G26095, AT3G57790, AT2G45590, ZIP3, AT1G61880, AT4G15120, AT1G78865, AT5G18970, AT5G08050, AT1G07728,
AT3G57010, sks13, GH9B5, AT2G28430, ESC, CHR42, AT2G21130, AT3G08740, BRCC36A, AT3G23480, AT1G19970, IP5PII, AT5G44310, AT2G01970, AT5G21222, AT5G15500, LNO1, AT2G04740, AT5G55855, AT4G17760, AT1G16260, BS14A, AT1G76510, SAP, AT3G11470,
DIN11, MYB97, AT4G34975, EPC1, AT5G05220, AT1G72190, IDD5, EMB2421, MCCA, SLY2, AT4G13170, AT3G07540, AT1G01930, GBF3, SRF4, AT1G74470, AT2G46600, AGF1, MYB7, AT1G32020, AT4G39160, emb2742, AT3G11720, AT1G79570, AT3G50090,
PUR ALPHA-1, AT5G55856, MSR1, EDA3, PLS, TIM9, CDT1, AT1G55950, AT4G05490, BUB3.2, XRCC3, AT5G54970, AT5G27790, AT5G28090, AT5G19480, AT1G62010, PAO5, AMK2, GA2OX4, AT5G11550, AT1G56020, AT5G24430, AT5G07570, TEM1, AT5G50423,
AT2G14289, AT4G12240, NBP35, AT5G24155, AT5G20430, AT5G60290, HDA05, AT3G60245, AT1G36095, AT2G16990, HSFA9, AT5G48412, AT3G17640, MIR868, AT1G08400, PERK14, ELI3-2, AT1G80910, RS31a, CYP716A2, AT5G07315, AT3G03890, AT1G72240, SIK1, CWLP,
AT2G44735, AT3G12390, AT1G50910, AT3G01630, AT2G29520, AT4G23040, CYP705A13, AFP2, AT1G70949, AT1G76880, AT1G75460, AT1G64210, AT1G35550, AT4G28260, AT3G15251, AT2G05430, PERK15, CYP714A2, TCP14, AT2G16800, AT4G21950, AT5G35375, CNX2, AT5G62420, AT4G38810,
NF-YB3, AT1G71370, AT2G28440, AT3G59850, AT3G04410, NDL1, AT5G22320, AT3G61118, RLP48, AT3G54630, AT5G45920, AT1G03830, AT5G65620, HDA9, AT1G66870, AT4G25845, AT2G44175, HB-7, AT1G69460, AT5G23470, AT4G35690, AT1G22870, GolS2, AT1G48170, AT5G60260,
AT5G20060, AT5G14105, AT1G54670, ST2B, RS2Z32, AT3G63360, AT1G34150, AT3G32180, ATL8, ACD1-LIKE, SVB, AT5G54170, CP1, AT1G80610, NP1, AT1G26100, IQD25, PRK2A, AT1G14930, AT3G52800, SPL1, AT4G10030, AT5G17262, AT1G19900, SRF6,
ATPD, AT4G39170, eIFiso4G2, MORF4, AT5G01595, BGAL14, AT3G25573, CPSF73-II, HVA22E, AT1G10820, AT1G09390, MYB25, ITPK1, PSAO, AT1G74360, AT3G21781, AT2G17930, ERD15, AT1G05291, AT1G35375, LIL3:2, AT1G21010, AT3G61540, RGLG2, AT1G59950,
RHM1, AT3G24710, AT2G22345, AT3G44070, VSP2, CRK31, U6-1, ATMPK8, AT4G08593, AT3G56270, NRPC1, AT4G01180, emb2735, CNGC7, AT5G59450, AT5G01170, CKB1, AT3G59540, AT2G42230, AT1G55546, AT4G19140, SUMO2, AT4G27720, AT5G22840, AT3G04350,
AT1G55030, UMAMIT2, AT4G01895, MSH1, CYP718, AT3G10680, AT5G12310, AT4G07965, AT5G40140, AT2G14830, AT2G27750, AT1G20110, AT4G00980, AT5G15190, YUC3, AT3G21215, AT1G01440, AT4G40085, AT4G36050, PAA2, AT5G25470, AT3G20720, MEMB11, AT1G52325, AT1G76970,
AT1G73650, AT3G03270, AT5G37530, MUB5, AT1G07747, HSFA8, AT3G62360, AT1G05860, ABCD2, AT1G16850, TPPI, CRR21, VIK, AT2G29679, AT3G62080, YLS8, AT1G24267, UMAMIT21, AT5G01350, BDG1, AT4G25433, AT4G23610, AT5G14980, AT1G21790, AT1G45207,
IMPA-7, LACS7, STT3A, AT1G13755, MEB2, eIFiso4G1, AT5G02610, AT5G05657, AT1G62333, AT3G11405, EMB2219, BGLU42, AT4G16540, ASIL2, GRP20, AT4G28405, RALFL21, PGPS2, PHT3;1, PSAD-2, AT4G34415, AT1G79660, AT1G33925, AT5G15910, ACT4,
AT3G16610, AT4G38050, CXE17, AT2G22880, SHS1, AT5G61330, TUA5, AT4G00005, NG1, MAM1, BFN1, AT5G21378, OFP12, AT4G00750, STM, AT5G56900, PP2C5, AT1G32928, AT4G22460, RALFL24, AT4G01023, AT3G30220, Hrd1A, FUC95A, AT3G57280,
PMAT1, AT1G23180, AT2G15610, HUB1, PDCB1, TRM5, AMSH1, AT1G66235, MYB3R-4, ENODL18, AT1G12500, AT5G14450, AT1G02180, AT4G26810, AT4G18030, AT3G26470, AT4G22830, AT5G18420, AT1G28640, AT4G24231, AT2G47960, FU, RAB18, AT1G12470, MYB42,
AT2G36260, AT3G14760, ACR7, AT1G14450, EIF4B1, ALDH3I1, AT2G25964, AT1G53633, EMB976, AT3G21620, CRF12, AT3G60270, DUO1, MIF3, AT1G15860, AT1G68470, AT4G00870, CRK26, AT1G80320, IAA2, MSR2, AOR, AT5G35830, AT1G13670, ACS5,
AT2G34750, AT1G19200, ALC, UGT71C4, AT4G29415, AT1G48325, TYRDC, IRX3, AT2G39020, RTFL1, AT3G12545, AT2G41760, AT4G20220, UBC37, AT5G59616, VAMP711, AT3G59052, ABCG12, AT1G22065, AT4G10500, AT5G06440, AT5G38810, TLP-3, AT5G19440, AT3G54510,
PSAD-1, AT2G32030, AT2G39100, AT5G66310, AT5G54830, AT4G39680, AT1G12160, SDH7, AT3G05760, AT2G32350, ELP6, AT5G15400, CYP77A9, AT3G24150, AT5G08390, AT3G21900, DDB2, AT1G15970, AT1G23030, AT5G27470, AT3G16760, AT3G26580, AT5G55460, AT2G17850, ENODL15,
AT1G74780, AT1G01770, UMAMIT9, AT1G53260, GBSS1, TBL12, AT2G30830, ALMT9, AT2G45540, AT3G17800, ACP4, AT5G55670, BETA-OHASE 1, AT2G37160, AT5G66580, AT2G17860, AT3G09595, AT4G30600, AT5G04020, AT3G17460, AT2G37200, AT4G28410, ABCB1, AT2G43310, LTP12,
AT1G49840, AT2G20465, WRKY26, AT5G22730, AT2G38430, AT5G67455, AT1G12990, AT1G74640, AT2G26135, AT4G19550, AT4G00500, AT1G71280, AT4G17180, XTH8, AT3G18950, AT3G26590, AT2G48075, NAD-ME2, AT1G29640, CYP79F2, AT2G27480, AT3G15240, GDI, AGL14, AT1G14940,
AT4G20310, GDCH, TBL19, SCP2, AT1G08390, AT1G02270, ABCB15, AT2G34990, AT1G03935, LTI30, AT1G09920, AT3G29034, AT1G67700, FRS2, AT3G44620, AT5G40790, AT4G06744, AT3G19560, GATA17, AtPOT1a, AT2G10602, HCA2, GRP2, AT5G38670, AT5G02870,
AT2G29670, AT3G62850, AT3G50580, AT3G26700, AGL34, RPF3, AT4G14970, ASL9, AOC2, AT1G32950, HVA22D, AT3G20430, PAP21, MIR416, QUA1, AT5G25400, AT3G57470, AT3G06440, AT5G26830, AT3G61826, AT5G13900, AT1G33250, AT5G26262, AGL50, AT4G27740,
UMAMIT40, SIP1A, LHCB6, TBL33, CHX21, AT1G75860, RP2, ATL43, AT4G14100, AT4G19010, AT3G61715, 3xHMG-box2, AT4G16150, AT1G03270, AT3G16750, AT3G26950, AT2G35260, HD1, GCL1, AT3G01142, AT3G14280, AT1G13930, AT1G71760, TPPC, AT3G15520,
PLIM2c, BGAL17, BIOF, AT5G39350, AT2G45315, AT2G44040, AT1G38950, AT5G13260, AT3G26490, MEE48, AT4G26701, DEP, AT1G77280, WAG1, AT1G78760, HBP5, HMA2, UGT88A1, HFR1, CAT5, AT4G19390, AT1G34160, GLX1, AT1G44094, FHY1,
AT1G26550, VMA10, SK20, PHOT2, AT2G14870, AT1G79540, AT1G71690, EMB1135, AT5G39230, AT1G48740, AT4G16490, NAP5, AT1G15170, AT4G34090, ERL1, AT5G30495, AT1G13470, AT5G35930, AT5G08660, AT5G13500, AT5G35870, HEB1, AT1G78850, AT3G41761, WUS,
AT5G28160, AT3G08820, CYCA3;3, AT4G29570, AT2G26050, AT5G17040, AT5G51900, AT2G24480, AT2G44410, AT4G32670, AT1G55365, GH9B14, AT4G38500, AT2G40925, AT3G60260, AT5G12320, ZR3, AT2G47710, AT5G39370, AT1G09730, Cpn60alpha2, RAD23C, AT5G43175, NPX1, AT5G55870,
AT5G58575, PMEPCRF, AT2G20740, ADK1, AT1G55040, IQD23, AT3G44190, AT2G13840, BRXL1, AT4G17420, OVA5, AT2G32040, AT5G35110, AT3G48550, GulLO1, AT5G49200, CUL1, MTO2, AT4G30820, PAP25, PDE338, AT4G33560, AT5G25080, AT2G45260, AT5G63820,
AT2G18750, ABO5, EMB2261, GAUT15, AT3G08790, PLP3a, ABA2, CIPK26, AT2G32090, AT2G25570, AT3G04854, MYC2, AT3G02900, EXO70H8, AT1G19990, AT1G76460, AT1G29980, PIP5K9, AT4G34265, ZF3, CYP71B10, AT3G07480, AT3G09580, MYB87, NRT2.6,
AT2G02840, AT5G27980, AT2G16960, AT3G62620, AT5G49555, AT1G61590, WOX7, SQE3, BGLU3, AT1G80750, AT5G05130, AT3G46050, BAM7, AT5G57310, AT2G47844, AT2G33300, AT3G47840, AT3G07910, AT1G64107, MLP168, AT5G49850, OPR2, AT3G06770, AT3G25805, ACS8,
AT2G04235, AT4G38150, AT3G27250, AT5G05282, TOC159, AT4G40020, AT4G09530, AT4G29250, TOM5, ETC1, KNAT3, AT1G05040, AT4G36530, AT3G56260, AT5G42430, ERF-1, GILP, FIS1B, RCD1, XIB, ABCG19, AT3G19080, AAS, AT5G12940, GT18,
NEK1, MIR866, AT3G61390, RID3, AT1G71950, AT3G24860, AT3G57980, AT5G50360, AT3G29075, AT3G53360, AT5G19240, AT1G11820, AT3G54625, AT3G58180, AT5G02550, AT1G75090, AT4G25635, SYP61, AT4G05270, AT1G33415, AT4G09649, AT1G75900, AT1G51120, AT1G02590, FRS6,
G3Pp2, MAA3, AT2G24560, AT1G33840, AT1G16690, AT1G55152, AT1G52710, EMB2757, AT2G33420, AT3G10330, AT1G13340, AT2G46620, FLA13, AT1G07920, AT2G36632, AT5G44585, FUT8, AT2G13422, AT1G63980, AT5G17560, DELTA-TIP, THH1, AT5G11620, AT1G04171, AT3G06690,
LINC3, AT1G74410, AT3G31430, PRHA, CYP86C4, AT4G28670, AT3G03410, AT1G24600, AT1G55220, AT3G44428, AT1G15900, AT1G16705, HVA22K, AT5G15880, AT2G43690, ATERDJ3A, AT4G38260, AT4G08455, PYRD, AT5G45690, AT3G09440, ARI8, AT2G14660, AT5G42220, VIP2,
AT2G36200, AT1G65070, AT3G03405, AT5G57710, SCI1, SCO3, AtCDC48B, CML37, ERF53, MUM4, AT1G34110, AT5G19850, AT2G02780, CYP72A7, AT1G50510

Regulon: AT1G19210 binding targets
Family: AP2EREBP
Product: Integrase-type DNA-binding superfamily protein
GEO sample: GSM1925032
